Organism: Homo sapiens
Source: Human Phenotype Ontology gene annotations

Genes with this phenotype in their diseases (7):
- AEBP1 (AE binding protein 1): Ehlers-Danlos syndrome, classic-like, 2 (OMIM:618000, 1/1)
- F13A1 (coagulation factor XIII A chain): thrombophilia due to thrombin defect (OMIM:188050)
- F2 (coagulation factor II, thrombin): thrombophilia due to thrombin defect (OMIM:188050)
- HABP2 (hyaluronan binding protein 2): thrombophilia due to thrombin defect (OMIM:188050)
- MTHFR (methylenetetrahydrofolate reductase): thrombophilia due to thrombin defect (OMIM:188050)
- SERPINC1 (serpin family C member 1): hereditary antithrombin deficiency (OMIM:613118, 1/1)
- TGFB2 (transforming growth factor beta 2): Loeys-Dietz syndrome 4 (OMIM:614816, 2/18)

Phenotype: Recurrent thrombophlebitis
Repeated episodes of inflammation of a vein associated with venous thrombosis (blood clot formation within the vein).
Identifier: HP:0004419
Synonyms: Recurrent phlebitis; Recurrent thrombosis
Parent terms: is a Thrombophlebitis
